Disease: Aerodigestive Tract Squamous Cell Carcinoma
Species: Homo sapiens
Database: Rat Genome Database disease ontology annotations
Identifier: DOID:9009187
Synonyms: AERODIGESTIVE TRACT CANCER, SQUAMOUS CELL
Parent terms: is a squamous cell carcinoma
Child terms with annotated genes: oral squamous cell carcinoma (102); esophagus squamous cell carcinoma (196); glottis squamous cell carcinoma (1)
Evidence codes: IAGP association of genotype and phenotype

Genes annotated directly (1):
- ADH1B (alcohol dehydrogenase 1B (class I), beta polypeptide): IAGP from ClinVar

Further genes annotated to more specific terms (269):
ABCC2, ABL1, ADA, ADCYAP1, AGAP2, AJUBA, AKT1, ALDH1A1, ALDH2, ANGPT1, ANGPT2, ANXA1, ARID2, ARPC1B, ATM, ATP1B2, ATP6V1C1, AXIN1, AXIN2, AZGP1, AZIN1, B2M, BARHL2, BCL2L1, BHLHE41,
BIRC2, BIRC3, BIRC5, BLVRB, BMI1, BMP6, BRCA1, BRCA2, BRINP2, BST2, BTK, BUB1B, CA1, CA12, CA2, CALR, CAMK2N1, CAPZA1, CASP8, CBX2, CBX8, CCHCR1, CCL2, CCND1, CCR2,
CDC73, CDH1, CDKN1A, CDKN2A, CDKN2B, CERS1, CFL1, CHAF1B, CHRNA5, CHRNA7, CHRNB4, CLIC1, CLPTM1L, COL14A1, CRABP1, CREBBP, CSF1R, CSTB, CTNND1, CXCL8, CXCR4, CYP1A1, CYP1B1, CYP24A1, CYP26B1,
CYP2A6, CYP2E1, DAB2IP, DAXX, DCC, DDR1, DDR2, DIDO1, DNMT3B, DOCK6, DPP4, EFNB2, EGFR, EHMT1, EHMT2, EP300, EPB41L3, EPHB4, ERBB2, ERBB4, ERCC1, EZH2, FANCA, FAP, FASN,
FAT1, FAT2, FAT3, FAT4, FBXW7, FES, FGFR3, FGFR4, FKBP1A, FLT3, FOSL2, FOXA1, FUBP1, GAPDH, GDI2, GLO1, GPX1, GPX3, GPX4, GRB7, GSK3B, GSTM1, GSTO1, GSTP1, GSTT1,
H19, H2AX, H2BC14, HEIH, HES1, HIF1A, HMGB1, HMGN5, HOXB7, HP, HSPA5, HTRA1, IDH2, IL10, IL13RA2, IL1B, IL2, IL6, JAK2, JUN, JUNB, KAT2B, KDM4C, KDM5B, KDM6A,
KMT2C, KMT2D, KRT13, KRT14, KRT16, KRT17, KRT19, KRT7, LOXL2, LTA, LZTS1, MAD2L1, MALAT1, MAP3K1, MBD4, MCPH1, MET, MGMT, MIR10A, MIR127, MIR155, MIR187, MIR193A, MIR20A, MIR217,
MIR221, MIR222, MIR31, MIR31HG, MIR423, MIR432, MIR4458, MIR494, MIR585, MLH1, MMP14, MMP2, MMP9, MSH2, MT1X, MTHFR, NAIP, NFE2L2, NOTCH1, NOTCH2, NOTCH3, OGG1, PAGR1, PBX3, PECAM1,
PFN1, PLAU, PLCE1, PLCG1, PRDX1, PRDX2, PSMB9, PSME1, PSME2, PTCH1, PTEN, PTGIS, PTGS2, PTPN13, PTPRT, RAD21, RB1, RELA, RICTOR, RNF6, RUNX1, RUNX2, RUNX3, SALL4, SERPINB3,
SERPINE1, SETD5, SFN, SKP2, SLC16A10, SLC1A5, SLC39A6, SLC52A3, SLC7A5, SOCS1, SOD2, SOX2, SPEN, STIM1, STING1, SULT1A1, TAGLN, TAP1, TAP2, TCN2, TERT, TET2, TET3, TGFBR2, TNF,
TNFAIP3, TNFAIP8, TNXB, TP53, TPI1, TPM1, TPM2, TTR, TXNDC17, TYMP, USP8, VEGFA, VENTX, WNT11, WRAP53, WWOX, XPO1, XRCC1, ZCCHC12
